positive regulation of synaptic transmission, dopaminergic
Mus musculus, Gene Ontology annotations

Any process that activates, maintains or increases the frequency, rate or extent of dopaminergic synaptic transmission, the process of communication from a neuron to another neuron across a synapse using the neurotransmitter dopamine.

Identifier: GO:0032226
Synonyms: up regulation of synaptic transmission, dopaminergic; up-regulation of synaptic transmission, dopaminergic; upregulation of synaptic transmission, dopaminergic
Parent terms: is a regulation of synaptic transmission, dopaminergic; is a positive regulation of synaptic transmission
Regulates: positively regulates synaptic transmission, dopaminergic
Aspect: biological process
Evidence codes: IMP mutant phenotype

Genes annotated directly (4):
- Arrb2 (arrestin, beta 2): involved in, IMP PMID:16051150
- Chrnb2 (cholinergic receptor nicotinic beta 2 subunit): acts upstream of or within, IMP PMID:15464132
- Flot1 (flotillin 1): involved in, IMP (has input Slc6a3; happens during protein kinase C signaling) PMID:21399631
- Pink1 (PTEN induced putative kinase 1): acts upstream of or within, IMP PMID:17563363
